# GM12878 (part 1 of 2)

Organism: Homo sapiens
Source: Harmonizome dataset Roadmap Epigenomics Cell and Tissue Gene Expression Profiles
Set type: cell type or tissue
Association: gene-cell type or tissue associations by differential expression of gene across cell types and tissues
Measurement: gene expression by RNA-seq

INTERNATIONAL HAPMAP PROJECT - CEPH (PLATE I) [UTAH RESIDENTS WITH ANCESTRY FROM NORTHERN AND WESTERN EUROPE] CYTOCHROME P450, SUBFAMILY IIC, POLYPEPTIDE 19; CYP2C19 CEPH/UTAH PEDIGREE 1463 (Cell Line Ontology, CLO_0022851)

High expression (1958):
NBN MFN1 ZNF318 IKZF2 PARP14 SLC15A4 SLC25A40 IL4I1 SUB1 TIFA CC2D2B SFT2D1 DNM1L PIK3C3 GEMIN8 DARS1 PHEX UNC119 SNX11 RAB9A ADO PPIL3 ZCCHC7 PRPSAP2 PUDP
BTN2A2 STARD3NL UBA3 STAT1 MSL3 FSD1L ZNF267 AGBL3 UBE2E1 UBE2N TIPRL CNOT9 ZNF443 CD40 COMMD8 INTS6L ZNF226 ZNF799 TGDS RAD17 POLK ACTR3 ENTPD1 CXorf38 EIF2AK2
NXT2 TMED8 SMIM14 IRF2 SIRAL2 WDR11 THG1L CFAP57 PLCG2 HERC5 ME2 MTMR4 RAD54B USP48 TSLIG1 SLBP TTF2 STARD4 GTF2E2 MOB1A TRAF3 FDXACB1 ZNF12 AGPAT5 CHMP5
PEX11B TRIM6-TRIM34 PGK1 SLC26A7 PBX3 NOC3L UBR7 RTCB PDK3 TRIM34 TLR6 PTAFR SS18L2 ITPR2 CD58 POFUT4 PEX3 EDRF1 IFI44 GEN1 ADAR UQCRC2 SAP30 UBR5 HACE1
RAB8A WDR89 PEX2 HHAT S100PBP POGLUT1 ASCC1 RBX1 MTERF1 USP18 GORAB KBTBD8 PTER CHURC1-FNTB TMEM68 ZNF225 GAS2 RNGTT NIPA1 ARPC5 SLC25A36 FOCAD METTL25 PAK1 CCDC50
TRMT11 NR3C1 IRF4 ZC3H7A KLHL9 BARD1 TNFAIP8 ARL14EP LRRIQ3 ZNF230 USP41P HMG20A EXOSC9 HVCN1 TMSB4XP4 TLR1 ZNF17 AKAP11 BTAF1 SRI SAMD9L VDAC3 APOBEC3G FIG4 OSGEPL1
ZNF717 PSMA2 ANKIB1 RIC1 STPG2 ZNF155 CAPZA1 SLC60A2 ATXN1 CMTM6 CRYZ DRAM2 DNAJB14 MIMS1 NT5C3A NUP88 LPXN PIKFYVE ZNF45 CD226 WDR91 FAM162A EED CEP192 DDB2
MBD2 ERH HMSD SH3KBP1 SUDS3 POLR2B IQCB1 C1D KIFAP3 RAD51C DENND4C GOLGA6L10 IFI16 CMTR1 TNFSF13B SP4 FAS RASGRP1 PI4K2B SCLT1 OFD1 PARP9 LAP3 ST8SIA4 MAP10
C4orf33 C2CD5 WDR41 SLC10A7 SNX4 CD83 INPP5B ADPRH ITPR1 WSB1 NUP58 EIF3D NSUN4 NHLRC2 WDR75 SP140 INTS13 ZNF780A WDR36 IMPA1 ZNF79 NUP42 TADA2A RNF19A ZDHHC21
TASOR RRM2B IFNAR2 TSPAN33 ZNF227 RAB8B RAN TMEM268 DCLRE1A PLEK LRCH1 ADAM20 FIGNL1 ZNF304 XPNPEP3 SNX25 GON7 CEP43 ARL6IP5 TRAPPC11 TBK1 ZNF701 VRK2 EIF4H FAM194C
NCF2 PRKCD BRCC3 HSD17B7 COX18 CPNE3 MX2 OTOA SEPTIN7P9 ZNF808 NT5DC1 IFT25 GRK3 RADX PIK3AP1 ZBTB1 ZNF525 TMEM168 SLC25A53 FERRY3 COMMD3 C21orf91 TMEM161B CYB5R4 MALT1
PGAM1 PDP2 TCEANC2 ATAD2B LNPEP TPI1 ANAPC10 IFNGR1 PPA1 MTRF1 DUSP22 ALG10 LEKR1 IL27RA FAM114A2 FASTKD1 ZNG1F PRORP DCAF17 SHLD1 EAF2 EYA3 CMTR2 CAB39 STK38L
ZNG1E PARK7 ABCE1 TENT2 UQCRH IPCEF1 BATF3 PLEKHF2 RBBP9 FANCL MLH1 CFAP69 DCPS TMEM232 EPS15 BIRC3 LZTFL1 UVRAG CCR7 SRSF1 MR1 HMGN3 CPOX ZNF292 TACC1
PCNA DENND4A ZSCAN12 FBXO43 HILPDA ZC3H12C BIRC2 LRRC69 OPA1 MCCC2 HDAC1 TANK ZNG1A MOB3A POT1 ST7-OT4 AXDND1 ZFC3H1 AGK DIS3 VBP1 SNRPEP2 RFTN1 COMMD1 METTL8
METTL15 ZUP1 POMP NDUFAF7 MCCC1 INIP MAPKAP1 OMA1 PNPT1 MTERF3 ZNF419 ALG10B DZANK1 GPD2 TRIM5 CNBD2 CGAS RHEBL1 ZNF235 BID POC5 NOXRED1 KLHL12 DMXL1 SAMD12
RUMY3 PGBD4 PMAIP1 ZNF75D SNAPC3 RFX5 SOCS4 ACADM ATP6AP1L TUT7 RB1 LIMD1 SLC25A17 TEX9 SLFN13 CFAP54 ADAM22 MIOS HINT1 CEP83 SLC25A46 UST FNTA NAPSA TIMM10
PLPBP STT3B MMAA COG6 AP3S1 PPP1CC EXOSC8 B3GNT2 CCT8 JRKL GLE1 MITD1 SPOPL PSMA3 AP5M1 AK2 C3orf38 P4HA1 BCKDHB INSIG2 ABCB7 SUZ12 UBE2J1 LCP1 TBX19
RAB2B POLD3 ATF5 IDI1 OBI1 ALKBH8 TRIAP1 AGBL2 SLCO5A1 PUS7L SHQ1 CPNE8 TYW3 TRIM21 GNRH1 TMPO CD274 KNL1 PHB2 NUBP1 KRIT1 PPTC7 GTF2H2C CSTF3 RBM45
SRGN UPRT ADA CETN3 TEC CDC40 DICER1 SAMD9 AP4B1 KIF3A USP45 PGM2 TLE6 LDHA PPIH OAS2 H4C16 DMC1 SDHAF3 PARVB LAT2 CCDC28B DLD ZNF175 POLQ
EIF2A SLC9A7 RPA2 SLC25A32 EEF1AKMT2 SLC39A9 ZDBF2 PDE6D BORA KCNH4 MCTP1 EDEM1 EIF2D TNFRSF8 DCLRE1C LIN52 POLR2K STARD13 ZC3H15 MLH3 MMADHC TDRD7 NFKBIE DDHD1 ZNG1C
POLR2H TSEN15 BUB3 CD79A TMEM69 EFCAB11 PSMD10 MSH4 ZNF490 ZNF441 THAP6 FBXO33 PPM1A TOPBP1 ZRANB2 LRRC58 AASDH UBA5 MCPH1 ZNHIT3 FAM111A TRPM7 ALKBH1 SAXO6 UFSP2
CDC23 NCBP2 ZNF782 SNX14 FBXO4 RBBP7 ENO1 ZNF252P-AS1 AGFG1 LYSMD2 SNX5 ZNF485 HDAC3 TMEM243 LRRC40 TXN2 DHRS13 TMEM218 RFC3 ZCCHC4 RAD51B GPHN TLK1 SPATA22 ZMAT3
ACTR6 NEDD1 RECQL VTA1 HLA-DPA1 HAT1 POLR1F XRCC4 TIAL1 BNIP1 PLD1 ZBTB26 HBS1L FANCM ZNF621 ANXA6 MX1 CASP3 PSMB9 DARS2 C6orf52 FHAD1 STPG4 SENP1 CDC27
TRMT13 AFG1L MBD5 DCAF4 PPA2 MFAP1 NIF3L1 TRIM22 ACTR8 TRAFD1 ZNF37A RAD50 APPL1 TULP2 PUM2 CKS2 ZGRF1 RUMY4 ZNF765 GTF2H2 AP3M1 RRH AP3M2 PPHLN1 ZNF84
HAUS2 AP1AR CAMK2D TRAF1 ZBTB6 SMU1 CTSH DPM1 NSUN3 TRIT1 MCTS1 RAB27A ZNF600 LRRK2 PFKFB4 MED7 B4GALT6 ZDHHC13 TCEANC URI1 BMAL2 NSL1 PDSS1 MTFR2 CYRIB
MED30 SEC61A2 PSMA1 MRE11 METTL3 CCP110 ATP2C1 ABHD10 TMSB4X OAS1 PDS5A LY75 HMGN4 DCTN5 RPA1 NOL11 ZNF823 GTPBP10 RUMY2 JHY SS18 CAAP1 CDC42 ZNF169 EGR2
MRRF PUS10 RINL IFIH1 ANKRD37 CNOT11 PDK1 ADAT2 DDX59 STX6 MCF2 DNAJC24 ZNF654 GNAI3 AFTPH TP53RK RSBN1 NUP43 ZNF563 TBC1D32 UGCG ANKRD27 CEP44 TDP1 ELOVL5
FGFR1OP2 BRWD3 TRMT10A DENND2D ALPK1 MED14 TRPV3 RUMY1 GLCCI1 MCMBP DDX18 RASA1 SRP9 TAS2R4 ZSCAN5C SNX10 MAP7D2 SEH1L ZNF585A MEIG1 SEC22A XPO4 LRBA TP73 ATAD2
HYLS1 PLEKHA2 ATP23 ZCCHC10 NOA1 LAMP3 DHX58 TTC9C TFB1M RPRD1B ZNF780B KLHL27 PPIP5K2 UBE2Z TMEM128 RAB28 TRAPPC8 NAB1 CLDND1 NCOA3 FBXO48 FKBP15 FAM111B CFAP20DC NCF1
GPCPD1 CDKL1 DHFR2 EARS2 DCAF13 PLRG1 MAP3K8 MAP4K1 GPATCH11 DCTPP1 PJVK CEP295 ERI2 PRKAB1 LSM11 ZFAT TRNT1 SEC24A IL21R TAS2R20 ZNF2 LDAH INTS14 ATG12 GEMIN2
CCDC15 ATF1 SMC2 UBE2L6 NRAS CBLB CD79B EIF2S1 DUSP16 USP37 PRELID3B PMPCB CHEK2 PTPN2 ANKRA2 RFC5 DEK TFRC E2F8 ATP8A1 GDAP2 CARF LINC03124 TRIM69 CNTRL
IPMK ARPC5L ETAA1 ZC3H11A SAMTOR CEPT1 ACYP1 RAB29 IRF5 CLPX PEX12 PRMT9 BPNT1 TARS2 TBCCD1 LY75-CD302 STAMBPL1 CDKL3 RHOT1 RPE ANKRD20A4P CSNK1G1 MACC1 ZNF852 ZRANB3
FPGT NIPA2 WASHC4 NEK1 GNPDA2 PIGF RPA3 MDFIC RAB33A ZYG11A TOMM5 ZNF140 C10orf88 LRCH3 TSLIG2 UBE2G1 POLR1E VEZT PTCD3 PSMB8 YEATS4 PELI1 ZSCAN9 MREG MIS18BP1
CFAP418 ERI1 MMS22L UGGT2 PPP2CA CIAO2A NHLRC3 CMC2 CEP57 EFCAB6 TTC27 SNX29 GFM2 CMC1 INTS2 CAPN14 FASTKD2 TAS2R31 HNRNPC KBTBD3 ATP5MG PIGB REV3L MCM6 GMNN
DHX15 EFCAB14 KHDC4 INTS3 LRIT3 CREB5 NSMCE3 FASTKD3 U2SURP PHTF2 ANKRD28 RABEP1 THOC2 WDR5B PRDX3 NAA35 DLEU1 PRPF39 HIKESHI VIPAS39 FAR1 TAF11 VWA8 NUP37 PGAM4
ZNF791 CCDC171 SUGT1 AMZ1 KDM3A DPH5 C8orf44 ANKRD33B ABCC4 FSAF1 VPS50 APOBEC3D ELL3 TTC5 CHURC1 WDR12 VOPP1 NMI PDCD2 GEMIN6 CEP76 DNAH6 HSD17B10 ORC4 ZKSCAN4
ATPSCKMT ZNF548 ZNF222 CCDC82 GTF3C3 NAT1 MIF4GD PPM1K CBFB IMMP1L AKAP3 PSMA4 TMX3 WDR3 FAM90A1 ZNF100 STS ATP11C ISOC1 MED6 ZNF527 TPTE UTP6 VCF1 XKR9
TMOD4 SLC71A1 ZNG1B RILPL2 HMGN1 IDH3A CNOT10 CENPL TEFM CFAP96 LYPLA1 TOMM70 MAD2L1 ATXN3 HLTF DDX31 PMS2 ANKRD20A2P CCZ1B UHMK1 MAPK8 ARPC2 ITGB7 SRBD1 PTP4A2
NEMP1 ECD CBX3 TMEM258 TLR5 POLR3K ZHX1-C8orf76 PIAS1 UBA2 KLF8 PSMA5 FAM185A SKIC8 TAF1D LEAP2 FAM3C PRPS2 NAPG LACTB LRRC28 NSMCE2 TPM3 HPF1 ST6GAL1 C1QBP
BTBD1 TMEM131L HACL1 NDUFB3 TBC1D5 FGR NAMPTP1 PCLAF C2orf76 SP100 CNOT7 TET2 PDCD10 SHPRH UBQLNL RFXAP IFIT5 DLEU2L TOGARAM1 SVIP BCL2 MTBP MED28 METTL18 OSGIN2
CFAP206 DNAI3 RPUSD4 TPK1 ITGB3BP RNASEL TFB2M LSM5 LIN54 ING3 TEX14 MAPK6 SNRPG UTP18 COQ2 NAT10 ST7 KCNQ5 PPP1R8 ZNF107 HNRNPF INTS7 MYLIP TAS2R13 PGBD2
PTGR3 CCDC18 DOCK2 LDHB ESR2 MERTK TARBP1 ZFP62 HLA-DMA GNL3 MEI1 ZNF81 LARP4B FIRRM EXTL2 COX7A2L LOXL3 AMZ2 FBXO22 GDI2 ATP10D MYH15 CHD9 IL2RG FAAP24
PPP1R7 DCUN1D4 PRIMPOL C6orf62 WDPCP ACTL6A BRI3BP KRABD5 SNRPD1 ANKRD10 DYNLT2 TNFSF4 TBCK IL2RB FAM27B CHM NFKB1 OXCT1 FOXN2 ZSCAN32 DOK3 DNA2 CCDC74A RPAP2 PIWIL4
RBM44 ZSCAN5B INSIG1 SLX4IP OAS3 SRSF7 PILRA PARP2 OXSM H2BC11 ZNF248 ATP7A ATP5MC3 PSMB1 ZNF184 SLC5A3 SMC6 M6PR CKLF-CMTM1 BLVRA SCYL3 CSTF2 CKLF SMYD3 PCCB
POP1 RFESD TIGAR CCDC167 FCHSD2 RSL24D1 PPCDC HLA-DMB GOPC FUBP1 VAMP7 ODC1 ATP5F1C RBM12B RAD9B FRRS1 ATF2 NDUFA12 GPBP1 UBE2E2 EPM2AIP1 ZNF468 HIBCH ZNF28 ZNF20
TFDP1 POLR1B STX7 PLD6 ZNF148 NUP107 C8orf76 TAF9 MDH1 CD164 TM7SF3 LMBRD1 GFI1 ATP13A3 SKIC3 MTMR8 LNPK SLC2A5 LSM6 TTC21B TAF5 CIPC APAF1 UCHL5 MED31
VRK1 SRRD SLC9B1 ZNF789 RIOK2 EPCIP-AS1 CCDC30 ZNF19 SOAT1 B2M SMARCAD1 ATP11B HSPA4L PPP6C ASCC3 LRPPRC ADORA2A PPIA CEP57L1 NFKB2 SIDT1 C5orf22 STRBP HLA-DPB1 LINC01560
NUF2 CMKLR1 MAP3K5 HNRNPR SNRPE GFM1 RHOV WDR76 AASDHPPT HESX1 UBA6 ZNF283 DBT DDX17 SEPTIN7 LIPT1 CEP55 RBPJ SEC23B PBK YEATS2 ZNF529 PARPBP TRIM66 ZNF224
MZT1 CDYL PHTF1 GNAT2 HLA-DOB XKR6 MFSD8 PHACTR1 NDUFA9 ARMC1 KLHL10 SNRPD2 CYB5B ZBTB33 OTULIN CENPQ MCM3 UMPS BRAF VIRMA NEK8 ZBTB5 ATP5PB HEATR5B PCID2
UBE3D HSPA14 NSMCE4A TRNAU1AP RTCA ZNF705A H2AZ1 ZNF816 RARS1 LINC01588 TFAM EFCAB5 POLH ANKRD49 TNFRSF13C LANCL1 NIBAN3 DYNC2LI1 SLC25A52 RAB40A ZNF674 RFFL NKAPD1 UPK1A SUSD3
NDUFA1 CTDSPL2 ERO1A TRIM25 MTHFD2 MIX23 ETFA TMEM170B EIF4ENIF1 ZNF367 PLAC8 KIF6 FANCB RNF4 PSMA6 CHUK ZNF619 DEPDC4 SRSF10 PSMD14 MTO1 RAB5B ZNF530 ORC3 CDC42SE2
STX11 RGS10 UTS2B METTL4 ZNF26 ZNF557 GLOD4 AGGF1 HELB YBEY SNAPC1 INTS8 TRAPPC6B DNAH7 ZNF519 ARL17A UNC50 LRR1 DONSON TIMM23 UQCRFS1 NAPB DHX35 EIF3M BLOC1S5
SLF1 DNAJC8 HMGB2 DR1 SCAF11 RBL1 IL18R1 DMAC2L NGLY1 TMEM14B SUMO4 SGO2 ANKDD1B ZNF878 XPO1 IVNS1ABP HLA-DRB1 ANKRD20A1 ZFAND6 PACC1 ZNF594 SPG11 ATG4C ZNF638 BLOC1S2
COPB1 PCF11 C4orf46 ARHGAP18 HPRT1 SNAP23 FNBP1 UPF2 TMEM64 MAP2K4 THOC3 GLDC CCDC126 LBR NME1 GTF2B ANAPC5 ASB7 ZSCAN20 SLC12A6 MYSM1 PASK OGT ATR EPS8
PAPOLA EEF1E1 GFOD1 KLHL13 MYCBP CEP20 EIF4E VPS25 PARP11 MANEA HELLS ADPGK CYREN PPIE CLNS1A HIPK4 SLC9A5 GTF2H3 ZSWIM3 POLR2G PLXNC1 GPALPP1 TXNL4B SERPINB9 NCAPG
ITM2A TRMT1L ABRACL CAND1 SLC25A12 SHCBP1 ERCC8 TAS2R19 SEPTIN8 ZFP1 MAP2K1 NUDCD2 ZNF501 KNTC1 MRM3 TSGA13 C2orf15 NPAT PIGN DDX47 NOP10 CCNC NSUN6 PEX7 KICS2
SUGT1P3 WDR54 HMGXB4 LPGAT1 NUDT2 TUBGCP4 ATP5F1E STAG2 SLC43A3 RNF181 SENP8 COPS4 FAM216A SLAIN1 FBXO5 STK4 KDM4C APTX ZC3H12D ANKRD44 DUS4L DNAH12 ZNF417 VPS13A SUPT4H1
NDC80 NEU3 PTCD2 NUSAP1 UBE2T TAF2 ESCO2 TIMCC EDA2R TNFSF9 ZNF573 ARF3 BIVM PLK4 MTR API5 RAD23B NKRF STAM2 LIAS RPIA RPF2 ZNF512 RBIS NMD3
ZFP30 SF3B1 GPHRA AKR1A1 HDAC8 RNASEH2B CEP135 DOCK10 RPA4 EIF3E PAICS SPAG5 GDF9 SEC11C PM20D2 GPHRB TBC1D31 GCFC2 RIPK2 EIF2B2 RBAK FBXO8 SNRPB2 ATM ZNF546
CHIC1 TDRD3 TTLL9 REL PHF5A RSPH14 SNRPA1 ZBTB25 HP1BP3 NRL RBMX2 ULK4P1 HEMK2 STX18 THOC1 CCND2 KIAA0586 ANKRD13A PRMT3 ZNF586 SERBP1 DENND3 RHNO1 THEMIS2 TRAPPC2
BIRC6 TTLL13 USP4 SHOC2 MTX3 GRIK4 CMC4 MLLT3 MTIF2 ZNF41 IAH1 ZNF182 ABCB4 NUP153 KIAA0825 SNX8 EFCAB13 TDG KCNMB3 SFMBT2 TADA1 SFXN1 ANAPC13 QTRT2 TYW5
ARHGDIB ATAD5 EME1 S1PR2 UFL1 MTREX PDE8A MTX2 FAM76B STAC3 TAF1A UBXN7 RGS16 ZC3HAV1L FBXW11 PARP8 IL16 NCAPD3 CDKN3 PSIP1 DMAC1 ZNF543 SCN11A FGGY MDM2
FPGT-TNNI3K PSME2 CFAP68 CCDC150 IMP4 NDC1 UHRF2 SOWAHD NRG2 TMEM135 SFT2D2 MED21 LRP2BP NCALD APOBEC3F RFX3 DENR CCT7 PIP4K2A SH3BGRL SSH2 RRN3 ARMH3 RASGRP3 ELP4
ALG6 ARL6 ADPRS SGPP1 CIROZ DRC10 PTPN6 TEX30 PSMB3 ACP1 RAPGEF6 FBXO45 ANP32E ARL6IP6 CORO1A SETX MED23 DENND11 ZNF544 RAP1A CCT2 HK2 BLM SMAD2 NEDD9
CHCHD7 TMCC3 SNRNP40 UFM1 ISCA2 FAM227B COPS3 TAS2R14 H2BC12 BRCA1 CYLD ZNF613 COX6C PLGRKT H4C2 PET100 C15orf40 CLP1 TNFRSF10B PRPF38A KCTD20 ZWINT ALDOC PXDNL SEPTIN6
GPATCH2L GAPDH CRLF3 CRYZL1 TMEM260 YTHDC2 RAD18 ZNF473 RMC1 UBL5 GIN1 ANAPC1 MTPN RIMOC1 NEMP2 PNRC2 CARINH MTCP1 DHX9 SLC35F2 ZNF766 TATDN3 EMC2 BMP2K CDKAL1
FDPS ZNF547 RAB3GAP2 RBM27 SLFN12 CDC7 ERMP1 EPSTI1 HAUS4 CLIC1 SAAL1 AK4 PIF1 SP110 KYNU GPR63 NFS1 CCNE2 KIF18A SF3A3 SDHAF2 VAMP1 RBBP8 RBM23 ANAPC4
RFPL3S OSBPL9 ZNF266 FYTTD1 GINS2 IDE TAP1 OXSR1 UFC1 PRMT1 CTSC ZNF217 CUL5 RHOH ACAT2 RBM15 CRYGS MAD2L1BP MTRNR2L8 C5orf34 LINS1 BRCA2 CUL4B NOPCHAP1 CACNA1D
H2BC7 SMCHD1 PPP1R16B NEK2 CCDC62 MYO1G BAZ1A TBC1D3 NUMB SMARCA2 PRKAR1A C9orf85 TMEM209 TRUB1 FAM78B ZNF284 CYB5R5 TCAF2 RANBP6 TEX12 CD101 NEK6 SMC1A BET1 HCFC2
CCNA2 ALG13 ISG15 UTP15 KCNN3 GLS HAUS1 ZNF343 MEF2C FBXO24 HSH2D ARL17B SSBP2 DBR1 MCM8 TCEA1 RAD51AP1 STAG1 STK33 BTN3A3 GCA ICAM1 IRAK1BP1 FANCD2 IRAK4
DCAF4L1 SPIN3 ZNF630 ZNF420 RACGAP1 POFUT3 MTF2 ID2 ETV6 ARGLU1 PDIK1L FAM217B GPN1 SAMD10 PJA2 NFAT5 NSA2 TAOK3 FARSB FNDC3A LAMTOR5 TCF19 DAP3 ELK4 ZNF655
SARNP TRIM52 SLC25A41 SRSF2 METTL2B AMPD3 NDUFAF6 TMEM107 CSTF1 RORA ZNF207 PUM3 PTTG1 MIPEP TAF4B KIAA1586 WDHD1 ZNF223 ETV3L MAGOH CCDC7 OTUD6B RAD21-AS1 PCM1 EZH2
CCDC74B IRAK3 NUDT21 H4C8 MKRN2 SPATS2 SPART-AS1 RASSF2 MCTP2 NUP35 CNGA4 ERMARD IL15 SPAG1 EFCAB7 ZNF597 NFX1 KIF15 PRKRA TIPIN ZNF200 NOAZFP H2BC9 ATP5F1A DBI
ATP6V1A FANCC KIF2A ZNF321P FUT4 HCG27 SOX30 RIGI TMA16 TMED5 SCML1 TMX1 ZNF460 LSM3 METAP1 LSG1 TRAF5 DCAF16 ELP6 FAM221A RBM5 DSCC1 STAU2 TARDBP NPM1
COX7B TMEM106C COX15 TRIP12 TIMM21 SIKE1 ACTR3C NDUFAB1 HSPA8 ISCU TNFAIP3 FBXW7 NUP54 EDARADD KATNA1 ZBTB34 ASB3 STAMBP THNSL1 NAMPT SH3BP5 ANGPTL6 RC3H1 CENPN ZNF277
CLK3 MDM4 NUP160 IGBP1 TIMM10B CATSPERE DCUN1D5 DCAF12 ZCCHC9 ILF2 DDN FRYL ORMDL1 H4C5 SDHB CRYBB2 FAM27C ATP6V0E1 RNF32 STK17A DUSP12 SEPHS2 TEKT3 SNUPN INPP4A
BTN3A1 HERC6 RLIM GBP4 CNBP STIL RAMAC HMMR RBL2 NCAPH NIT2 LIMS1 USPL1 KIN PA2G4 C11orf65 ALAS1 MAIP1 INTS12 ZNF589 ATP5PO EXPH5 PRPS1 PATL2 GPR83
